Organism: Rattus norvegicus
Source: Gene Ontology annotations
Aspect: biological process
Evidence codes: IDA direct assay; IMP mutant phenotype; ISO sequence orthology; TAS traceable author statement

Genes annotated directly (5):
- Rho (rhodopsin): involved in, IDA PMID:8814134
- Opn4 (opsin 4): acts upstream of or within, ISO
- Gnat1 (G protein subunit alpha transducin 1): involved in, IMP PMID:11931744
- Grk1 (G protein-coupled receptor kinase 1): involved in, TAS PMID:9147475
- Pcp2 (Purkinje cell protein 2): acts upstream of or within, ISO

Further genes annotated to more specific terms (5):
Gnat2, Gnb3, Rgs9, Pde6c, Opn1mw

GO term: G protein-coupled opsin signaling pathway
A G protein-coupled receptor signaling pathway that starts with an opsin being activated by a photon, and ending with the light signal being trasmitted through the synapses. The signal can be transmitted via different Galpha subunits types: Go, Gs, Gq, and Gt.
Identifier: GO:0016056
Synonyms: G protein-mediated opsin signaling pathway; rhodopsin mediated phototransduction; rhodopsin mediated signalling pathway; rhodopsin signaling
Parent terms: is a G protein-coupled receptor signaling pathway; is a phototransduction; is a cellular response to light stimulus; part of phototransduction, visible light
Child terms with annotated genes: transducin-mediated opsin signaling pathway (6)
